GO term: myeloid dendritic cell activation
Species: Mus musculus
Database: Gene Ontology annotations
Description: The change in morphology and behavior of a dendritic cell resulting from exposure to a cytokine, chemokine, cellular ligand, or soluble factor.
Identifier: GO:0001773
Parent terms: is a myeloid leukocyte activation
Child terms with annotated genes: myeloid dendritic cell activation involved in immune response (3); myeloid dendritic cell differentiation (24)
Aspect: biological process
Evidence codes: IDA direct assay; IEA electronic annotation; IMP mutant phenotype; ISO sequence orthology

Genes annotated directly (6):
- Cd244a (CD244 molecule A): involved in, IMP PMID:25643613
- Cd99 (CD99 antigen): acts upstream of or within, IDA PMID:14970179
- Hmgb1 (high mobility group box 1): involved in, IMP PMID:19890330
- Pilrb1 (paired immunoglobin-like type 2 receptor beta 1): acts upstream of or within, IDA PMID:14970179
- Pycard (PYD and CARD domain containing): involved in, IEA; ISO
- Stard7 (StAR related lipid transfer domain containing 7): acts upstream of or within, IMP PMID:25980009

Further genes annotated to more specific terms (26):
Dock2 Rbpj Csf2 Batf Notch2 Tgfb1 Itgb8 Gimap3 Pirb Itgb6 Dcstamp Il4 Gimap5 Ltbr Irf4 Spi1 Camk4 Batf3 Tgfbr2 Ubd Psen1 Relb Tnfsf9 Traf6 Slamf1
Batf2
